Organism: Caenorhabditis elegans
Source: WormBase phenotype annotations

Genes whose perturbation gives this phenotype (16):
- nsy-1 (Mitogen-activated protein kinase kinase kinase nsy-1;mitogen-activated protein kinase kinase kinase): (allele) WBPaper00056945
- F59G1.10 (ncRNA): (allele) WBPaper00001002
- 21ur-15583 (ncRNA): (allele) WBPaper00056945
- F59G1.12 (ncRNA): (allele) WBPaper00001002
- srf-2 (Glycosyltransferase family 92 protein F59C6.8): (allele) WB:WBVar00275419
- tir-1 (ADP-ribosyl cyclase/cyclic ADP-ribose hydrolase;NAD(+) hydrolase tir-1;Sterile alpha and TIR motif-containing protein 1): (allele) WBPaper00056945
- F59G1.4 (LisH domain-containing protein;VQ domain-containing protein): (allele) WBPaper00001002
- mlt-10 (Molting protein mlt-10): (allele) WBPaper00036066
- F59G1.13 (ncRNA): (allele) WBPaper00001002
- sek-1 (Dual specificity mitogen-activated protein kinase kinase sek-1): (allele) WBPaper00056945
- srf-3 (UDP-galactose/UDP-N-acetylglucosamine transporter srf-3): (allele) WB:WBVar00275411
- srf-10: (allele) WB:WBVar00275411
- lin-4 (ncRNA): (allele) WBPaper00001002
- daf-1 (Cell surface receptor daf-1): (allele) WB:WBVar00088549
- daf-8 (Smad protein daf-8): (allele) WB:WBVar00088573
- daf-7 (Dauer larva development regulatory growth factor daf-7): (allele) WB:WBVar00143951

Further genes annotated to more specific terms (17):
bah-3, bus-12, bus-17, bus-4, che-3, daf-11, daf-14, daf-3, daf-4, daf-5, daf-6, nhr-49, osm-3, pha-4, pmk-2, srf-1, tax-4

Phenotype: surface antigenicity variant
Cuticles of animals or cuticular extracts exhibit an altered pattern of antibody binding compared to Bristol N2 animals of the same developmental stage.
Identifier: WBPhenotype:0001687
Parent terms: is a surface coat variant
Child terms with annotated genes: stage specific cuticle antigenicity variant (13); surface antigen negative (8); pheromone induced larval display defective (7)
